# Fibrinogen, alpha/beta/gamma chain, C-terminal globular, subdomain 1

Organism: Homo sapiens
Source: Harmonizome dataset InterPro Predicted Protein Domain Annotations
Set type: protein domain
Association: protein-protein domain associations by sequence similarity to domain signatures
Measurement: association by computational motif search

Genes (29):
- TNN (tenascin N)
- FGL2 (fibrinogen like 2)
- ANGPTL2 (angiopoietin like 2)
- CNTNAP3 (contactin associated protein family member 3)
- ANGPTL5 (angiopoietin like 5)
- FCN3 (ficolin 3)
- ANGPT1 (angiopoietin 1)
- ANGPTL6 (angiopoietin like 6)
- FCN1 (ficolin 1)
- FGG (fibrinogen gamma chain)
- FGL1 (fibrinogen like 1)
- ANGPTL7 (angiopoietin like 7)
- FGB (fibrinogen beta chain)
- ITLN2 (intelectin 2)
- TNR (tenascin R)
- TNC (tenascin C)
- FIBCD1 (fibrinogen C domain containing 1)
- FGA (fibrinogen alpha chain)
- TNXB (tenascin XB)
- ANGPT2 (angiopoietin 2)
- ANGPTL1 (angiopoietin like 1)
- MFAP4 (microfibril associated protein 4)
- CNTNAP1 (contactin associated protein 1)
- ANGPT4 (angiopoietin 4)
- ITLN1 (intelectin 1)
- FCN2 (ficolin 2)
- CNTNAP4 (contactin associated protein family member 4)
- ANGPTL4 (angiopoietin like 4)
- ANGPTL3 (angiopoietin like 3)

Link: https://www.ebi.ac.uk/interpro/entry/IPR014716
